# lethal congenital glycogen storage disease of heart

Organism: Saccharomyces cerevisiae S288C
Source: Alliance of Genome Resources disease annotations
Evidence codes: IEA electronic annotation; IMP mutant phenotype; ISS sequence or structural similarity

A glycogen storage disease characterized by glycogenosis confined to the heart, hypoglycemia and cyanosis, and has material basis in autosomal dominant inheritance of heterozygous mutation in the gene encoding the noncatalytic gamma-2 subunit of AMP-activated protein kinase (PRKAG2) on chromosome 7q36.

Associated genes (1):
- SNF4 (AMP-activated serine/threonine-protein kinase regulatory subunit SNF4): implicated via orthology, IEA based on PRKAG2 (Hsa) | implicated, IMP PMID:18474591; ISS based on PRKAG2 (Hsa) PMID:18474591

Identifier: DOID:0090101
Synonyms: fatal congenital hypertrophic cardiomyopathy due to glycogenosis; fatal congenital hypertrophic cardiomyopathy due to GSD; fatal congenital nonlysosomal cardiac glycogenosis; glycogen storage disease of heart; phosphorylase kinase deficiency of heart
Parent terms: is a physical disorder; is a heart disease; is a glycogen storage disease
